# arachidonate-CoA ligase activity

Organism: Macaca mulatta
Source: Gene Ontology annotations
Aspect: molecular function
Evidence codes: IBA biological aspect of ancestor; IEA electronic annotation

Catalysis of the reaction: arachidonate + ATP + CoA = AMP + arachidonoyl-CoA + diphosphate + H+.

Genes annotated directly (7):
- ACSBG2 (acyl-CoA synthetase bubblegum family member 2): enables, IEA
- ACSL1 (acyl-CoA synthetase long chain family member 1): enables, IEA; IBA
- ACSL4 (acyl-CoA synthetase long chain family member 4): enables, IBA; IEA
- ACSL5 (acyl-CoA synthetase long chain family member 5): enables, IBA; IEA
- ACSL6 (acyl-CoA synthetase long chain family member 6): enables, IBA; IEA
- SLC27A1 (solute carrier family 27 member 1): enables, IEA
- SLC27A4 (solute carrier family 27 member 4): enables, IEA

Identifier: GO:0047676
Parent terms: is a long-chain fatty acid-CoA ligase activity
